microRNA set: CGRP receptor complex (GO:1990406)
Species: Mus musculus
Database: miEAA, GO Annotations indirect mature

microRNAs (6):
mmu-miR-692 mmu-miR-706 mmu-miR-10a-5p mmu-miR-339-5p mmu-miR-10b-5p mmu-miR-3103-3p
